Organism: Homo sapiens
Source: miEAA, TransmiR Transcription factors precursor

microRNAs (1):
hsa-mir-142

microRNA set: NAB2
